Kinase: MAP2K7 (mitogen-activated protein kinase kinase 7)
Organism: Homo sapiens
Source: KEA3, NetworKIN library
Content: substrates predicted by NetworKIN

Predicted substrates (63):
- AKT1 (AKT serine/threonine kinase 1)
- ALK (ALK receptor tyrosine kinase)
- ATF2 (activating transcription factor 2)
- AXIN1 (axin 1)
- CASP2 (caspase 2)
- CASP3 (caspase 3)
- CASP8 (caspase 8)
- CDC42 (cell division cycle 42)
- CFLAR (CASP8 and FADD like apoptosis regulator)
- CGN (cingulin)
- DBF4 (DBF4-CDC7 kinase regulatory subunit)
- DUSP16 (dual specificity phosphatase 16)
- FADD (Fas associated via death domain)
- FYN (FYN proto-oncogene, Src family tyrosine kinase)
- GEMIN5 (gem nuclear organelle associated protein 5)
- GPRC5B (G protein-coupled receptor class C group 5 member B)
- GRIK2 (glutamate ionotropic receptor kainate type subunit 2)
- GRIN2B (glutamate ionotropic receptor NMDA type subunit 2B)
- JUN (Jun proto-oncogene, AP-1 transcription factor subunit)
- KDR (kinase insert domain receptor)
- MAP1B (microtubule associated protein 1B)
- MAP2K3 (mitogen-activated protein kinase kinase 3)
- MAP2K4 (mitogen-activated protein kinase kinase 4)
- MAP2K6 (mitogen-activated protein kinase kinase 6)
- MAP2K7 (mitogen-activated protein kinase kinase 7)
- MAP3K1 (mitogen-activated protein kinase kinase kinase 1)
- MAP3K11 (mitogen-activated protein kinase kinase kinase 11)
- MAP3K12 (mitogen-activated protein kinase kinase kinase 12)
- MAP3K2 (mitogen-activated protein kinase kinase kinase 2)
- MAP3K20 (mitogen-activated protein kinase kinase kinase 20)
- MAP3K4 (mitogen-activated protein kinase kinase kinase 4)
- MAP3K5 (mitogen-activated protein kinase kinase kinase 5)
- MAP3K7 (mitogen-activated protein kinase kinase kinase 7)
- MAPK1 (mitogen-activated protein kinase 1)
- MAPK10 (mitogen-activated protein kinase 10)
- MAPK11 (mitogen-activated protein kinase 11)
- MAPK13 (mitogen-activated protein kinase 13)
- MAPK14 (mitogen-activated protein kinase 14)
- MAPK8 (mitogen-activated protein kinase 8)
- MAPK8IP1 (mitogen-activated protein kinase 8 interacting protein 1)
- MAPK8IP2 (mitogen-activated protein kinase 8 interacting protein 2)
- MAPK8IP3 (mitogen-activated protein kinase 8 interacting protein 3)
- MAPK9 (mitogen-activated protein kinase 9)
- PAK2 (p21 (RAC1) activated kinase 2)
- PAK4 (p21 (RAC1) activated kinase 4)
- PAK5 (p21 (RAC1) activated kinase 5)
- PAK6 (p21 (RAC1) activated kinase 6)
- PPM1A (protein phosphatase, Mg2+/Mn2+ dependent 1A)
- RAC2 (Rac family small GTPase 2)
- RACK1 (receptor for activated C kinase 1)
- RELA (RELA proto-oncogene, NF-kB subunit)
- RIPK1 (receptor interacting serine/threonine kinase 1)
- SLC2A2 (solute carrier family 2 member 2)
- SOS1 (SOS Ras/Rac guanine nucleotide exchange factor 1)
- SRC (SRC proto-oncogene, non-receptor tyrosine kinase)
- TAB3 (TGF-beta activated kinase 1 (MAP3K7) binding protein 3)
- TIAM1 (TIAM Rac1 associated GEF 1)
- TNFRSF1A (TNF receptor superfamily member 1A)
- TRAF1 (TNF receptor associated factor 1)
- TRAF2 (TNF receptor associated factor 2)
- TRAF6 (TNF receptor associated factor 6)
- VRK2 (VRK serine/threonine kinase 2)
- XIAP (X-linked inhibitor of apoptosis)
